Organism: Homo sapiens
Source: Enrichr library Jensen COMPARTMENTS
Set type: proteins located in a subcellular compartment
Resource: http://compartments.jensenlab.org/

Genes (116):
- VPS26A (VPS26 retromer complex component A)
- ARF1 (ARF GTPase 1)
- LNPEP (leucyl and cystinyl aminopeptidase)
- ARAP3 (ArfGAP with RhoGAP domain, ankyrin repeat and PH domain 3)
- CD1B (CD1b molecule)
- MYO6 (myosin VI)
- S100A10 (S100 calcium binding protein A10)
- GIPC1 (GIPC PDZ domain containing family member 1)
- DAB2 (DAB adaptor protein 2)
- APPL1 (adaptor protein, phosphotyrosine interacting with PH domain and leucine zipper 1)
- LAMP2 (lysosome associated membrane protein 2)
- CLEC4C (C-type lectin domain family 4 member C)
- RAP2B (RAP2B, member of RAS oncogene family)
- STAB1 (stabilin 1)
- RHOJ (ras homolog family member J)
- IGF2R (insulin like growth factor 2 receptor)
- GGA1 (golgi associated, gamma adaptin ear containing, ARF binding protein 1)
- VAMP2 (vesicle associated membrane protein 2)
- LRP1 (LDL receptor related protein 1)
- RAB15 (RAB15, member RAS oncogene family)
- SYNGR2 (synaptogyrin 2)
- OCIAD1 (OCIA domain containing 1)
- LAMP1 (lysosome associated membrane protein 1)
- USP8 (ubiquitin specific peptidase 8)
- SNX17 (sorting nexin 17)
- EEA1 (early endosome antigen 1)
- NEDD9 (neural precursor cell expressed, developmentally down-regulated 9)
- RAB10 (RAB10, member RAS oncogene family)
- RAB11FIP3 (RAB11 family interacting protein 3)
- CCR4 (C-C motif chemokine receptor 4)
- SNX27 (sorting nexin 27)
- DYNC1LI1 (dynein cytoplasmic 1 light intermediate chain 1)
- AAK1 (AP2 associated kinase 1)
- GGA2 (golgi associated, gamma adaptin ear containing, ARF binding protein 2)
- MYO5B (myosin VB)
- SLC15A4 (solute carrier family 15 member 4)
- SNX3 (sorting nexin 3)
- ASGR1 (asialoglycoprotein receptor 1)
- LRP2 (LDL receptor related protein 2)
- REP15 (RAB15 effector protein)
- WNK4 (WNK lysine deficient protein kinase 4)
- PROCR (protein C receptor)
- CD59 (CD59 molecule (CD59 blood group))
- PCSK9 (proprotein convertase subtilisin/kexin type 9)
- PIGR (polymeric immunoglobulin receptor)
- RAB35 (RAB35, member RAS oncogene family)
- GGA3 (golgi associated, gamma adaptin ear containing, ARF binding protein 3)
- SNX4 (sorting nexin 4)
- ANXA2 (annexin A2)
- LYST (lysosomal trafficking regulator)
- RFFL (ring finger and FYVE like domain containing E3 ubiquitin protein ligase)
- KLRC1 (killer cell lectin like receptor C1)
- ARF6 (ARF GTPase 6)
- RAB5A (RAB5A, member RAS oncogene family)
- RAB34 (RAB34, member RAS oncogene family)
- CD63 (CD63 molecule)
- NPC1L1 (NPC1 like intracellular cholesterol transporter 1)
- ARHGEF9 (Cdc42 guanine nucleotide exchange factor 9)
- HLA-E (major histocompatibility complex, class I, E)
- NUMB (NUMB endocytic adaptor protein)
- CD79A (CD79a molecule)
- TCOF1 (treacle ribosome biogenesis factor 1)
- VPS29 (VPS29 retromer complex component)
- HLA-DMB (major histocompatibility complex, class II, DM beta)
- TFRC (transferrin receptor)
- KIF13A (kinesin family member 13A)
- M6PR (mannose-6-phosphate receptor, cation dependent)
- SLC28A2 (solute carrier family 28 member 2)
- MICALL1 (MICAL like 1)
- TF (transferrin)
- PDCD6IP (programmed cell death 6 interacting protein)
- SLC2A4 (solute carrier family 2 member 4)
- CBL (Cbl proto-oncogene)
- MYO1B (myosin IB)
- STAB2 (stabilin 2)
- SVIL (supervillin)
- TGOLN2 (trans-golgi network protein 2)
- GOSR1 (golgi SNAP receptor complex member 1)
- SLC31A1 (solute carrier family 31 member 1)
- BDP1 (BDP1 general transcription factor IIIB subunit)
- MICALL2 (MICAL like 2)
- SERPIND1 (serpin family D member 1)
- DYNC1LI2 (dynein cytoplasmic 1 light intermediate chain 2)
- EGF (epidermal growth factor)
- FCGRT (Fc gamma receptor and transporter)
- RAB11A (RAB11A, member RAS oncogene family)
- SND1 (staphylococcal nuclease and tudor domain containing 1)
- HGS (hepatocyte growth factor-regulated tyrosine kinase substrate)
- ITCH (itchy E3 ubiquitin protein ligase)
- VPS35 (VPS35 retromer complex component)
- RAB22A (RAB22A, member RAS oncogene family)
- SLC28A1 (solute carrier family 28 member 1)
- RAB13 (RAB13, member RAS oncogene family)
- IKBKG (inhibitor of nuclear factor kappa B kinase regulatory subunit gamma)
- HLA-DMA (major histocompatibility complex, class II, DM alpha)
- EHD1 (EH domain containing 1)
- RAB7A (RAB7A, member RAS oncogene family)
- SNX1 (sorting nexin 1)
- DRD3 (dopamine receptor D3)
- SORL1 (sortilin related receptor 1)
- ARF3 (ARF GTPase 3)
- CD207 (CD207 molecule)
- RUFY1 (RUN and FYVE domain containing 1)
- STX16 (syntaxin 16)
- SNX2 (sorting nexin 2)
- EGFR (epidermal growth factor receptor)
- MICAL1 (microtubule associated monooxygenase, calponin and LIM domain containing 1)
- VPS36 (vacuolar protein sorting 36 homolog)
- PIGA (phosphatidylinositol glycan anchor biosynthesis class A)
- CST8 (cystatin 8)
- CD1E (CD1e molecule)
- BCO1 (beta-carotene oxygenase 1)
- SLC20A1 (solute carrier family 20 member 1)
- RAB4A (RAB4A, member RAS oncogene family)
- SNX5 (sorting nexin 5)
- C5AR1 (complement C5a receptor 1)

Set: Sorting endosome
